Organism: Homo sapiens
Source: GenCC gene-disease validity submissions

Genes (1):
- BET1 (Bet1 golgi vesicular membrane trafficking protein): moderate (autosomal recessive, PanelApp Australia) PMID:34779586

Disease: muscular dystrophy, congenital, with rapid progression
Identifier: MONDO:0009682
